Organism: Homo sapiens
Source: Rat Genome Database disease ontology annotations
Evidence codes: IAGP association of genotype and phenotype

Genes annotated directly (1):
- LIG3 (DNA ligase 3): IAGP from ClinVar; IAGP from OMIM; IAGP from ClinVar PMID:25741868

Disease: mitochondrial DNA depletion syndrome 20
A mitochondrial DNA depletion syndrome characterized by variable neurogastrointestinal encephalopathy including severe gastrointestinal dysmotility, neurogenic bladder, muscle weakness and atrophy, headaches, stroke-like episodes, seizures, pyramidal signs, and learning difficulties or cognitive decline that has material basis in compound heterozygous mutation in the LIG3 gene on chromosome 17q12.
Identifier: DOID:0070451
Synonyms: LIG3-RELATED CONDITION; mitochondrial DNA depletion syndrome 20 (MNGIE type); mitochondrial neurogastrointestinal encephalomyopathy syndrome, LIG3-related; MTDPS20
Parent terms: is a autosomal recessive disease; is a mitochondrial DNA depletion syndrome; is a Mitochondrial DNA Depletion Syndrome, MNGIE Type
